# cerebrooculofacioskeletal syndrome 3

Organism: Xenopus laevis
Source: Alliance of Genome Resources disease annotations
Evidence codes: IEA electronic annotation

A cerebrooculofacioskeletal syndrome that has material basis in homozygous mutation in the ERCC5 gene on chromosome 13q33.

Associated genes (1):
- ercc5.L (excision repair cross-complementation group 5 L homeolog): implicated via orthology, IEA based on ERCC5 (Hsa)

Identifier: DOID:0080913
Synonyms: COFS3
Parent terms: is a cerebrooculofacioskeletal syndrome
